# hypomethylation

Organism: Homo sapiens
Source: Harmonizome dataset GeneRIF Biological Term Annotations
Set type: biological term
Association: gene-biological term associations from literature-supported statements describing functions of genes
Measurement: association by literature curation

Genes (161):
ABCB1, AKT3, ALOX12, AQP1, ATG4A, BCAP31, BRCA1, BSG, CCL2, CCN2, CCND2, CDH3, CDKN1A, CDKN2A, COMT, CPAP, CSH1, CSRP1, CTCF, CTCFL, CXCL8, CYP1B1, CYP2W1, DAPK1, DDX43,
DDX53, DMAP1, DNMT1, DNMT3A, DNMT3B, DUSP22, EGR1, EHMT1, EHMT2, ESR2, ETS1, EYA1, FEN1, FOXP3, FUT3, GAD1, GADD45A, GPX1, GREB1, GSTP1, GUCY2C, H19, H2BC15, H3-3A, H4C16,
HDAC6, HELLS, HNF1B, HOXA10, HPSE, HPSE2, HTR1A, IFNG, IGF2, IGF2BP3, IGFBP7, IL10, ITGAL, KCNH5, KCNQ1OT1, KIR3DL1, L1CAM, L1RE1, L1TD1, LEP, LGALS7, LHCGR, MAGEA1, MAGEA11, MAGEA3,
MAL, MAOA, MAPT, MBD2, MBD3, MBD4, MET, MGC16025, MGMT, MIR146A, MIR191, MIR196B, MIR200A, MIR200B, MIR21, MIR29B1, MIR29B2, MIR519D, MMP10, MMP3, MSLN, MTHFR, MTR, MUC17, MUC3A,
MUC4, MYB, NAT1, NEWENTRY, NFKB1, NOTCH1, NR4A3, ODC1, PARP1, PDGFB, PIK3CA, PLAU, POU5F1, PRAME, PRDM16, PRF1, PROM1, PTEN, PTGS2, PTPA, PTPRN, RCVRN, S100A4, S100P, SALL4,
SERPINB5, SFN, SHC1, SHH, SLC22A17, SLIT2, SNCA, SNCG, SNURF, SP1, SPP1, SRPX2, TERF2, TERT, TFF1, TFF3, TGIF1, TIAM1, TIMELESS, TIMP2, TIMP3, TMCO5A, TMPRSS3, TMSB10, TNF,
TOB1, TP53, UCHL1, UHRF1, WNT5A, WT1, XAF1, XAGE1B, ZEB2, ZFP57, ZSCAN10
